Organism: Homo sapiens
Source: Enrichr library CellMarker 2024
Set type: marker genes of a cell type
Resource: http://bio-bigdata.hrbmu.edu.cn/CellMarker/

Genes (9):
- CD52 (CD52 molecule)
- CSF3R (colony stimulating factor 3 receptor)
- EGR1 (early growth response 1)
- FCER1A (Fc epsilon receptor Ia)
- HBD (hemoglobin subunit delta)
- ITGA2B (integrin subunit alpha 2b)
- MME (membrane metalloendopeptidase)
- SELL (selectin L)
- SPINK2 (serine peptidase inhibitor Kazal type 2)

Gene set: Lymphoid-primed Multipotent Progenitor cell(LMPP) Bone Marrow Human
